alanine-tRNA ligase activity
Gallus gallus, Gene Ontology annotations

Catalysis of the reaction: ATP + L-alanine + tRNA(Ala) = AMP + diphosphate + L-alanyl-tRNA(Ala).

Identifier: GO:0004813
Synonyms: alanyl-tRNA synthetase activity
Parent terms: is a aminoacyl-tRNA ligase activity
Aspect: molecular function
Evidence codes: IBA biological aspect of ancestor; IEA electronic annotation

Genes annotated directly (3):
- AARS1 (alanyl-tRNA synthetase 1): enables, IEA
- AARS2 (alanyl-tRNA synthetase 2, mitochondrial): enables, IEA; IBA
- AARSD1 (alanyl-tRNA synthetase domain containing 1): enables, IEA
